Gene list: Familial transthyretin amyloidosis
Species: Homo sapiens
Database: Enrichr library Rare Diseases GeneRIF Gene Lists
Set type: genes associated with a disease
Resource: https://www.ncbi.nlm.nih.gov/gene/about-generif

Genes (10):
APCS APP CLU ELANE EPO PRNP SNCA TTR UCHL1 VIP
